KIAA1549L (Homo sapiens): relations recorded in curated interaction databases

KIAA1549L interacts with ATXN1 (IntAct/BioGRID) [PMID 16713569]; FXR1 (IntAct/BioGRID) [PMID 21653829]; GRB2 (IntAct/BioGRID) [PMID 20936779]; H2BC21 (IntAct/BioGRID) [PMID 30021884]; PPFIA1 (IntAct) [PMID 10896157]; USP7 (BioGRID) [PMID 36243803].